# hsa-miR-125a-5p

Organism: Homo sapiens
Source: Harmonizome dataset MiRTarBase microRNA Targets
Set type: microRNA
Association: target gene-microRNA associations from low-throughput or high-throughput microRNA targeting studies
Measurement: association by data aggregation

Genes (137):
- FBXO10 (F-box protein 10)
- PEG10 (paternally expressed 10)
- TMEM101 (transmembrane protein 101)
- UBE2G2 (ubiquitin conjugating enzyme E2 G2)
- ATXN7L3 (ataxin 7 like 3)
- PDPK1 (3-phosphoinositide dependent protein kinase 1)
- PLS3 (plastin 3)
- COIL (coilin)
- CCL5 (C-C motif chemokine ligand 5)
- ERMP1 (endoplasmic reticulum metallopeptidase 1)
- PRC1 (protein regulator of cytokinesis 1)
- ZMYND19 (zinc finger MYND-type containing 19)
- ATP5MC2 (ATP synthase membrane subunit c locus 2)
- FERMT1 (FERM domain containing kindlin 1)
- RARA (retinoic acid receptor alpha)
- PGM3 (phosphoglucomutase 3)
- TBC1D1 (TBC1 domain family member 1)
- TNPO2 (transportin 2)
- SELENOW (selenoprotein W)
- ZDHHC9 (zDHHC palmitoyltransferase 9)
- SNX4 (sorting nexin 4)
- ATXN1 (ataxin 1)
- MAT2A (methionine adenosyltransferase 2A)
- MAPK8 (mitogen-activated protein kinase 8)
- OTUB2 (OTU deubiquitinase, ubiquitin aldehyde binding 2)
- RPL9 (ribosomal protein L9)
- VEGFA (vascular endothelial growth factor A)
- AGTRAP (angiotensin II receptor associated protein)
- MTUS1 (microtubule associated scaffold protein 1)
- RRP1B (ribosomal RNA processing 1B)
- PANX1 (pannexin 1)
- HOXC4 (homeobox C4)
- PCDHGB2 (protocadherin gamma subfamily B, 2)
- YES1 (YES proto-oncogene 1, Src family tyrosine kinase)
- LBX2 (ladybird homeobox 2)
- CLCN7 (Cl-/H+ antiporter 7)
- PLA2G4F (phospholipase A2 group IVF)
- NTRK3 (neurotrophic receptor tyrosine kinase 3)
- ZZEF1 (zinc finger ZZ-type and EF-hand domain containing 1)
- NNT (nicotinamide nucleotide transhydrogenase)
- NDEL1 (nudE neurodevelopment protein 1 like 1)
- ZFAND1 (zinc finger AN1-type containing 1)
- TFRC (transferrin receptor)
- SPRTN (SprT-like N-terminal domain)
- ZBTB10 (zinc finger and BTB domain containing 10)
- OGT (O-linked N-acetylglucosamine (GlcNAc) transferase)
- HK2 (hexokinase 2)
- LIF (LIF interleukin 6 family cytokine)
- CD34 (CD34 molecule)
- OMA1 (OMA1 zinc metallopeptidase)
- EEF1A1 (eukaryotic translation elongation factor 1 alpha 1)
- OSBPL9 (oxysterol binding protein like 9)
- THRAP3 (thyroid hormone receptor associated protein 3)
- DUSP3 (dual specificity phosphatase 3)
- CGNL1 (cingulin like 1)
- RBM17 (RNA binding motif protein 17)
- MT-ND6 (mitochondrially encoded NADH dehydrogenase 6)
- OSTM1 (osteoclastogenesis associated transmembrane protein 1)
- MORC2 (MORC family CW-type zinc finger 2)
- ZNF776 (zinc finger protein 776)
- ELOB (elongin B)
- CLDN12 (claudin 12)
- LYPLA1 (lysophospholipase 1)
- RPS2 (ribosomal protein S2)
- KIAA0232 (KIAA0232)
- MMP11 (matrix metallopeptidase 11)
- KIF6 (kinesin family member 6)
- EIF4EBP1 (eukaryotic translation initiation factor 4E binding protein 1)
- ATL2 (atlastin GTPase 2)
- NCKIPSD (NCK interacting protein with SH3 domain)
- SP1 (Sp1 transcription factor)
- STAT2 (signal transducer and activator of transcription 2)
- ARPC5 (actin related protein 2/3 complex subunit 5)
- TPI1 (triosephosphate isomerase 1)
- DLST (dihydrolipoamide S-succinyltransferase)
- PAM (peptidylglycine alpha-amidating monooxygenase)
- YOD1 (YOD1 deubiquitinase)
- IFT70B (intraflagellar transport 70B)
- XPO1 (exportin 1)
- PARD6B (par-6 family cell polarity regulator beta)
- SRGAP2 (SLIT-ROBO Rho GTPase activating protein 2)
- DIP2A (DIP2 acetate--CoA ligase A)
- ERBB3 (erb-b2 receptor tyrosine kinase 3)
- ELAVL1 (ELAV like RNA binding protein 1)
- CRK (CRK proto-oncogene, adaptor protein)
- TOR4A (torsin family 4 member A)
- RPL35A (ribosomal protein L35a)
- TOR1AIP2 (torsin 1A interacting protein 2)
- PREPL (prolyl endopeptidase like)
- ERBB2 (erb-b2 receptor tyrosine kinase 2)
- NR1D2 (nuclear receptor subfamily 1 group D member 2)
- MACF1 (microtubule actin crosslinking factor 1)
- CREB5 (cAMP responsive element binding protein 5)
- MAP3K1 (mitogen-activated protein kinase kinase kinase 1)
- NME2 (NME/NM23 nucleoside diphosphate kinase 2)
- TNFAIP3 (TNF alpha induced protein 3)
- KLF13 (KLF transcription factor 13)
- GGCT (gamma-glutamylcyclotransferase)
- CDKN1A (cyclin dependent kinase inhibitor 1A)
- NIN (ninein)
- IP6K1 (inositol hexakisphosphate kinase 1)
- LAMB1 (laminin subunit beta 1)
- PDCL3 (phosducin like 3)
- EMID1 (EMI domain containing 1)
- TP53 (tumor protein p53)
- NOP16 (NOP16 nucleolar protein)
- NDUFB6 (NADH:ubiquinone oxidoreductase subunit B6)
- G2E3 (G2/M-phase specific E3 ubiquitin protein ligase)
- PC (pyruvate carboxylase)
- PUM2 (pumilio RNA binding family member 2)
- YIPF4 (Yip1 domain family member 4)
- SLFN11 (schlafen family member 11)
- TRMT2A (tRNA methyltransferase 2A)
- MTNAP1 (mitochondrial nucleoid associated protein 1)
- PPP2R5E (protein phosphatase 2 regulatory subunit B'epsilon)
- TDG (thymine DNA glycosylase)
- GUCD1 (guanylyl cyclase domain containing 1)
- WNK3 (WNK lysine deficient protein kinase 3)
- UNC45A (unc-45 myosin chaperone A)
- COL4A1 (collagen type IV alpha 1 chain)
- NPM1 (nucleophosmin 1)
- RALBP1 (ralA binding protein 1)
- E2F7 (E2F transcription factor 7)
- ENO1 (enolase 1)
- MRPL50 (mitochondrial ribosomal protein L50)
- GOLM2 (golgi membrane protein 2)
- BAK1 (BCL2 antagonist/killer 1)
- LIN28A (lin-28 RNA binding posttranscriptional regulator A)
- TPM4 (tropomyosin 4)
- RBAK (RB associated KRAB zinc finger)
- LIN28B (lin-28 RNA binding posttranscriptional regulator B)
- CORO1C (coronin 1C)
- SLC1A5 (solute carrier family 1 member 5)
- ARID3B (AT-rich interaction domain 3B)
- ATP5MF (ATP synthase membrane subunit f)
- ARHGAP12 (Rho GTPase activating protein 12)
- MAP2K7 (mitogen-activated protein kinase kinase 7)

Link: http://mirtarbase.mbc.nctu.edu.tw/php/detail.php?mirtid=MIRT006471
